# TCF7L1

Organism: Homo sapiens
Source: Harmonizome dataset JASPAR Predicted Human Transcription Factor Targets 2025
Set type: transcription factor
Association: target gene-transcription factor associations predicted using known transcription factor binding site motifs
Measurement: association by computational motif search

transcription factor 7-like 1 (T-cell specific, HMG-box). This gene encodes a member of the T cell factor/lymphoid enhancer factor family of transcription factors. These transcription factors are activated by beta catenin, mediate the Wnt signaling pathway and are antagonized by the transforming growth factor beta signaling pathway. The encoded protein contains a high mobility group-box DNA binding domain and participates in the regulation of cell cycle genes and cellular senescence. [provided by RefSeq, Nov 2010] (NCBI Entrez Gene Database, 83439)

Genes (2500):
H4C15, OPN1MW3, PRR20E, FAM111A, H3C7, COPS3, CCDC70, UGT2B17, BAAT, ANKUB1, FABP9, NBDY, ERAP2, TUBAL3, PCDHB7, PMPCB, EBF1, BCL11B, TG, SLC38A1, ALDOB, RGL4, SPINT4, ZNF816-ZNF321P, ZNF816,
ZNF574, OR13A1, OR8K5, COL21A1, IMPG2, TFPI, XAGE1A, TGIF2LX, TGIF2LY, LUZP4, SPRR2E, OR51I2, CENPW, SLPI, RPL39L, ZNF546, TRIM49D2, SLAMF7, ACKR4, CAPZA2, ZNF521, ZKSCAN8, ANTXR2, NME9, RIMBP2,
SCGB1D4, PCDHA6, PRRG1, RANBP3L, GPT2, GKN1, GYPE, PCDHA1, ALAS2, SCN1A, PALLD, ARGFX, PCDHGB2, CDH19, OR11H6, SYNPO2, HAO1, VAMP7, NEB, ZNF474, ZNF475, TAS2R50, RNASE3, LCE1B, H2AC11,
KYNU, SCG5, TAAR6, NUMB, SPTA1, ELMO2, SEMA6D, SH3BGRL, ZNF98, RDH16, FPGT-TNNI3K, H2BC4, LIF, TIA1, UXT, ZNF547, FCRL1, LYRM1, TNFSF9, TMPRSS2, STEAP2, PHF6, GRAP2, NFILZ, DLGAP5,
HPGDS, CYP7A1, PON3, AIFM2, TCP11X2, RGS21, LY75-CD302, TP53BP2, AKR1C1, OR4D2, VTA1, RSL24D1, IFI44, SSX4, KDM4E, IQCF3, CPB2, BTN2A2, SPINK13, TMLHE, TAS2R19, C1S, SPDYE8, PXDNL, PMEL,
REXO2, DSCAM, MESP2, CD1E, U2AF1L4, DYNC2LI1, ZEB2, NME8, GABRG1, CCNB3, CABS1, TMEM177, CALCRL, SHBG, ITLN1, TCF7L2, ODF1, PARP8, ABHD12B, WFDC11, CCDC148, PCDHA7, FLAD1, DNAH6, IL33,
SOCS4, FBF1, OR11H2, LRRC74A, ANGEL1, GLYAT, OR5W2, CXCL5, FASTKD3, ARMC1, GMNN, CRIPT, NIPAL1, SEC24C, TTI2, PAFAH1B1, LRRIQ3, FPGT, RDH12, PYROXD1, ZNG1F, RNF43, OR52B4, PTMS, MMP12,
NANOS2, ZNF615, CUBN, RBBP8, TAS2R43, TMEM52B, PPAN-P2RY11, SLC24A5, TET2, OR2G6, STRADB, FAM110D, UGT2B4, LRRC66, OR5B12, BCAS2, TLR1, RNF138, OR10G8, FMO4, TLR3, NPNT, OR4K3, LAP3, SSR3,
PAGE2B, PARVB, FGFBP2, CCDC169-SOHLH2, PLN, CARD6, NIBAN3, BRCA2, EDNRB, TMC1, KCNJ13, HSH2D, ANKRD66, VDAC2, ZNF577, TMEM202, GBP4, ACCS, GSG1, SLC25A44, AFM, CSTPP1, DCX, ITM2C, PARP11,
CRACR2A, REP15, LCE1D, TAAR8, PCDHB10, SLC1A4, RB1CC1, MMAA, RBCK1, NDUFA10, OTX2, BRIP1, OR9H1, TAF13, FOXN4, SMAD4, IFI27, TXLNA, KCNMB3, COPG1, TRPC7, OR5A2, SIAE, DBF4B, TMT1A,
MPZ, PM20D1, SNAPC1, RAB34, CENPK, GCNT1, GALP, OR2L3, BAZ2B, PSENEN, TOR1AIP1, DEUP1, OR6C3, SLC39A13-AS1, CD69, FIP1L1, DEFB109B, ERICH2, GEMIN4, DNAJB5, RNLS, PINX1, SLFN12, GABRA6, GNRHR,
GOLGA8K, OR13C2, OR13C5, BET1, SLC43A3, RNASE2, OR2L13, OR9A2, RASSF8, WDR72, CYP2C8, H2BC13, SCG2, OSTN, FCRL5, HTR3D, AMBRA1, PKP4, POLRMT, CFDP1, NEMF, SERPINA9, RORA, CFAP43, NDUFA7,
BLVRA, TAAR5, FCRL4, ASS1, CHGA, OAZ2, EIF3D, IFNA14, EOLA1, TCEAL9, ERVFRD-1, TINAGL1, TCEAL1, PPIG, MRPS5, DDIAS, CTAGE15, ANGPTL7, RBM33-DT, BUB3, PCDHB11, TSPY10, CCDC179, GAR1, CCT2,
CD163, COG4, VWC2, PAPPA, CLDN20, LCE1E, ABCA10, CTSS, S100A11, POLDIP3, GDF3, CSAG2, TUT1, CLDN24, SLC9A8, RBM41, ANTXRL, MPHOSPH8, EVC, SPANXN1, VWA2, BCO1, NR0B2, PCDHGB3, SPINK9,
SLC35A3, CD207, TTC5, SERPINB8, TRMT9B, COPS4, POU6F2, TBX15, ANAPC16, EPHX4, PRRG4, F5, SPANXB1, FAM90A10, FAM90A19, WBP1L, OR4L1, ARHGEF6, LGALS13, SPHK1, EMSY, CREB3L2, TNFSF18, GLMN, PGA3,
KCNN4, TRPC6, IGFL3, UHMK1, LEUTX, UBAP2L, TLR6, MPHOSPH10, MCEE, HSD3B2, AGXT, ARL17B, PCDHB15, SPATA18, SLC52A1, ACP4, TNKS, PAGE2, TBX3, FAM186A, LIPN, NXF2B, PPIAL4E, RPL37, SULT1C4,
MS4A12, ZNF770, TRHDE, PIGF, OR1S2, CRCP, KCTD18, NREP, DUSP21, OR4C3, SCN3A, C1QTNF3, OR6A2, ABCC2, BCHE, RPS10, RNF20, METTL21C, CFH, FBXL7, PFN2, SSX2B, MIPEP, DENR, STX7,
LRRN4CL, DKKL1, FGF14, DYDC1, OR13C3, SCN7A, COX7A2L, AFF3, TUBA8, TMEM140, CCDC18, STAP1, PCDHA5, CDC73, JAM2, SLC38A3, CRTAM, CLEC4M, DDX24, DUXA, SMARCAL1, NT5E, FAM81B, LMO3, NUDT19,
OR5H14, IFNA2, A4GNT, RBMXL2, ECM2, PRPF38B, SLC7A8, GFRA1, CROT, FKBP14, NPS, COL19A1, CLRN2, RBMX, PRODH2, GRXCR2, SH3RF2, YY1, CPNE1, CRYZ, TYW3, LILRB1, RBMY1D, SLC23A1, PDGFRA,
MSX1, FAM236C, S100A9, KRTAP6-3, OR5C1, DLC1, SMPDL3A, MMP8, SLC35G1, CRLF2, LGALS9C, OR5M10, CRIPTO3, EEF1AKMT3, LARP1B, GPR142, JPT1, DKC1, TRIM64B, OPN3, MGP, CCDC169, SPATA7, SP8, OR5AU1,
DAZAP2, MYH8, NMBR, OR1L8, FGF21, NAT8, TMEM126A, KRTAP20-2, OR2A25, PRL, GAS2L1, ATP2C1, ARF6, GSTCD, CCDC66, OR12D1, MT1B, OR4K15, CLDN2, ZNF14, RPS27A, SLC16A9, CLEC1B, ZNF664, PNKD,
TRIM49, IDS, PCDHGA5, TFAP2D, FBXL15, TAS2R40, RNF148, IL9R, VNN1, CDHR3, CSRP1, FAM156A, URGCP-MRPS24, UGT2A3, NRSN2, ZNF92, PCDHGA12, TAL2, HHLA2, DEFB105A, CRISP1, YIPF6, OR4K14, HHLA1, CCDC196,
OR2L5, CEP44, OR11H7, PTPN2, GJA9, LAMA2, ELP4, GBA3, SYCP2, SMR3B, SMOX, EXOSC8, WDR49, EYS, PPWD1, DAO, FAM177B, MMP9, SHOC2, FLG2, CALN1, HPR, HLA-DQB2, OR8U3, TAS2R8,
TRIML1, PTPMT1, MPP2, OR1M1, OR14I1, SENP6, OR56B4, TMPRSS4, OR2B2, UMOD, RRAS2, DCAF11, CEACAM21, CNGA2, JAKMIP2, CCDC83, ZSCAN9, SCYGR4, PMP2, CASP5, BMX, GIMAP6, DMTF1, TRO, GOLGA6L10,
DTX4, FAM47B, GOLGA6L2, GOLGA6A, IL25, RNF4, CPLX4, LRRTM1, FRMD4A, STPG4, OR51B2, CMC4, OTUD6B, CYP2F1, OR6B2, CD200R1L, HABP2, TAX1BP1, CXCL10, CALB1, SCP2D1, SPRR2A, RPS28, PRKRIP1, HEY1,
ENOX2, MAGEB5, RBAK-RBAKDN, SLITRK5, GTF2I, SPATA31F3, ELAVL2, CNTLN, PELI1, MTMR9, NUP42, RBMS2, ZSWIM2, MED31, CFAP141, OR52A1, LDHD, NDUFA5, NRG1, HID1, PRSS23, GRWD1, OAZ3, YIPF5, CAMK4,
ERGIC2, GPR15, KRTAP22-2, FNIP2, OR4F17, OR8J1, ZNF322, FAM3C, CACNA1D, CYP2C19, SLC30A4, OR8D2, GOLGA6L7, SLC22A24, TDRD6, LCOR, FATE1, SLC18A1, LOC102724023, CBLL1, RHAG, DNPEP, SNAP23, ZNF106, GBP6,
PVRIG, OR2C3, SLC7A9, LPAR6, OR5I1, PCDHB14, CTAGE8, FAM209A, ASB11, TRIQK, IL9, MYOT, BUB1B-PAK6, YY2, LRP12, RXFP2, MYH10, MOSPD3, LDHB, ZDHHC2, MSH6, TSPAN32, RAPGEF4, DUSP28, EVX1,
OR5K1, RUNDC3A, MAGEB16, EPC1, GFI1B, CCR9, C1QTNF9B, TAS2R42, WFDC8, ARMCX5-GPRASP2, TMPRSS11B, TUBA1C, TMCO2, SNRPA, NANOS3, SLA2, THOC2, ZNF583, CATSPER2, FERMT2, EYA1, OR9G9, NUBP2, SMIM13, C3AR1,
PLPPR2, VWA5A, RAP1A, CENPH, FNDC3B, MPV17, KLHDC9, TMEM156, TAS2R30, UNC13C, ABCA1, ARAF, MAGOHB, TAS2R46, GNPDA1, TSBP1, POLR1A, SLC2A11, ZNF395, KDM2B, RAB40AL, CNTNAP1, ZNF331, TAFA4, FAM216B,
PCDHGA6, ST3GAL6, ZNF391, OR4C5, SCYGR3, NEU3, G2E3, ASF1A, HSPBAP1, UBE2D3, FERRY3, SPINK1, NOP58, THAP5, PNPLA8, HSD11B1, GK5, SF3B3, TECRL, ZBTB37, RBM11, FABP2, OR4D6, COX20, ALDH1L1,
EFR3A, JCHAIN, OR2M4, RPS10-NUDT3, APEX1, NPPC, COPS2, OR2A14, ZNF280D, PCDHA2, PRIMPOL, PCDHB16, RPL23, MAGEB1, OR2J3, TEK, ODAM, EFCAB13, FDCSP, KCNJ16, NKAPL, AREG, SLC11A1, METAP1, PLCL2,
MOCS2, C1QTNF7, MAP4K5, CMTM3, FBXL5, IFNL2, HSD17B6, PRCP, CSF1, LRRC37A3, NOPCHAP1, SNRNP48, ABHD17B, UQCRB, OAF, PREX2, SCGB1D1, OR52E6, ARL4A, ZNF22, DHRS3, RUNX3, TNFSF13B, RAD52, ERC1,
FEZF1, ENTPD1, KCNK18, MDH1B, ZCCHC18, AGAP9, CHMP6, FBXO38, CD274, NOTCH2, TRIP11, SPINK6, TPO, MGA, RFX3, ARPC3, PTHLH, XRCC4, TMEM167A, SCYGR2, MUC7, ACE2, LANCL2, SLC9C2, TAGLN2,
RPS6KA6, ZNF654, CD163L1, PFKM, AGAP5, OTOL1, NECTIN4, RHOJ, TIGAR, PLK4, HLA-DRB3, GRIK5, OR10AD1, HEPACAM2, LINC02560, BMPR1A, RGS18, ZNF606-AS1, TRAPPC6B, ABI3BP, GCNA, CYP3A43, NUDT15, ALDOC, STXBP5L,
SUOX, SELENOP, GNPDA2, RFTN2, NR2C1, PAMR1, SPATA31E1, KBTBD2, MRPL37, ADH7, WAS, LYPD4, DMRTC2, PCDHA10, SERPINB11, SERPINE3, TRIM31, DCUN1D3, ERI2, CYBB, CLCA1, SPDYC, CD160, KTN1, FMC1-LUC7L2,
SLC22A12, PCDHB8, MINDY1, PRUNE1, PRKAB2, SH2D4B, PSMA3, HAVCR2, ITK, OR8H2, MALRD1, NUTM2F, NXT2, MAP1LC3C, C1QTNF9, SPAG16, RTCB, BUB1, CCDC85A, PTPN13, CDH11, CD36, DUSP11, DEFA1B, DEFA3,
DEFA1, TARP, ARHGEF7, PIK3C3, ZNF197, PALB2, CATSPERE, ISY1-RAB43, INSL6, ACP7, MSR1, SETDB2, MORF4L2, RNASE12, PTPRB, MAFF, FOXR2, PABPC5, OR6C70, ACTR6, GP2, TBC1D3G, LGALS3, SLC39A8, FUT1,
BROX, COL26A1, OR6P1, SCLY, KRTAP8-1, ERCC4, AP4S1, KCNRG, PCDH10, GPR107, OR56A1, USP37, PYGO2, CPAP, GPR65, GRM3, SLC16A12, OR2T8, PDPK1, STRA8, COL22A1, PDE4D, CENPN, AOX1, CCNB1,
DNAJC5G, FAM9B, SLC28A3, MKRN2, OR1N2, SLC17A8, SLC9A4, SLC22A10, F9, MYH13, LRRC2, SLC4A9, PCDHA13, TPH2, ZFYVE27, MTX3, THBS4, STOML3, OR52K2, PALMD, ATP10B, CR2, MYCBP2, KIF2B, YJU2B,
AGR3, EMC10, MLPH, SULT1C3, ING5, DTYMK, THSD7A, DDX60L, PCP4, TRIM68, RFC3, KRT40, TRIM15, CAPN7, TEX19, GPAA1, SNRPD2, QPCTL, SMN2, SMN1, OR4C12, AGMO, NCKAP1L, ATXN7L1, FZD9,
IFI27L1, BMP4, HFE, OR4N4, OR4N4C, NPIPB7, LRRFIP2, TFPI2, MINK1, GADD45A, KRTAP21-3, CFAP65, BICRAL, DUSP22, OR4D1, TYW1B, RPE, CCN4, ADM, IL36RN, GRIA4, CYSLTR2, SNRPF, GOLGA6C, PPP2R2B,
ACRV1, TMEM94, NUCB1, LRRC30, DKK2, CDKAL1, GZMK, ZNF90, DIAPH1, OR2M2, SFSWAP, PSMA4, KRTAP11-1, CLNS1A, ABCA9, SOS1, ST8SIA4, KIR3DL3, CTSV, ITGB5, UGT2A2, TGFB2, NSRP1, PPP3R1, DCAF13,
FKTN, ENPP6, PPP1R36, UBE2NL, OR5D18, SMARCAD1, MOGAT2, PATJ, UTP20, LAIR2, OR52N1, KIF23, TRIM6-TRIM34, OGFOD2, IMMP1L, BMP5, TRIM59, TBXAS1, SRSF11, LRRC40, RAB26, OR5D3, CORO7-PAM16, IFIT5, DGKB,
NFAT5, TMEM165, ZRANB2, H2AP, FUT5, WIPI1, LMBR1, LYRM9, HIKESHI, EDDM3A, CD200, SRBD1, VCAN, CDY2A, DIO2, GJA8, PBK, WFDC10B, FFAR2, QDPR, PIK3CG, SLCO1C1, DEFA4, UTS2, UGT2B7,
NEBL, HTR3E, OR5B2, GOLGA6D, GOLGA6B, CRYAB, PRDM9, ZNF225, KLHL4, CCDC190, TEX44, OR4P4, OR8H1, CAPN13, TSNAX-DT, SLC17A4, ATP6V0B, RHOF, OR2L2, ANGPTL3, ADGRF5, ZNF705A, WDR5B, RBM19, IFI30,
TCHH, OR5T3, SCAPER, CCDC172, TRDN, SUGT1, UNK, CPHXL2, NXPE4, ZNF221, YWHAQ, HIGD1B, CA3, IL37, ZC3HAV1, ZSCAN16, COL6A5, GPX5, ARMS2, NME4, METTL25, ARMCX1, NUDT1, MRM2, AMT,
PRMT6, CD46, SYNGAP1, SMPDL3B, RBBP6, MC3R, COQ8B, L3MBTL3, SSR1, MDC1, B3GNT3, POSTN, CCDC150, CYLC2, PHF8, SPNS1, CERCAM, MRS2, PRIM2, OR7A5, FCRLB, CD1C, CSPP1, SYNE2, XKR3,
PSMA8, OR5AP2, EMC1, UFL1, NR4A3, COBLL1, SMR3A, DZIP3, SLC25A26, AHRR, MMAB, POU1F1, TMEM81, KPNA2, GPR151, SERTM2, OR52E4, TAAR2, MYO1H, SLC35A5, CLDN15, AIM2, PRMT9, OR4A5, SLC5A5,
TLR4, MYH2, KRTAP5-2, COLQ, MBTPS2, PLPP6, MBNL2, HOXB8, SLC35G6, SATL1, ZNF711, FCAR, CD37, NKX2-3, NUP35, TYRO3, CFAP300, PIK3C2G, NCKAP5, RPN2, GOLGA2, GNAL, OR9Q1, TMED6, CDK8,
GOLGA8R, GOLGA8O, GAPT, NFIB, WDR64, PCDHA3, CACNA1C, CYP2C9, ILDR1, ACP3, LMAN1, OR10P1, NUDT4B, TMEM123, FXR2, ADAMTS19, FTSJ1, CD70, RPS15A, OR11G2, RAD9B, LSM2, ENTPD3, IL6ST, GIMAP1-GIMAP5,
ACAP1, MOV10, SLC25A31, KRTAP15-1, OR2A4, PCDHGA3, MTCH2, SGCB, MROH2B, TEX26, RASAL2, SLC13A1, ALG10B, SWI5, PEA15, LANCL3, ZNF33A, CHMP7, ADAM30, SFXN5, KIAA0408, ANTXR1, HSD17B2, RNASE11, FSHR,
EBAG9, XDH, POTEB3, LGALS14, OR8B12, OR14C36, TMEM139, TAS2R31, ERMP1, CACHD1, MED12, OR7G1, PCDHA8, OR12D3, PHF20L1, CNFN, SNRPC, NAA15, RHOU, DDX25, AKAP6, LRRC53, SPAG11B, FASTKD5, NOP14,
GRK4, OR5T1, PPP1R14D, SNW1, CLDN23, FAM53C, IGSF11, TEX55, PPP1R2, HSPB3, SLC4A4, GOLGA7B, SLC27A6, HMGN5, OR52B2, SCYL2, RILPL2, MAOB, TCEAL2, FAM47C, MTERF2, PRR23E, ZC3H8, DUXB, ADH6,
TBR1, LRRTM3, UGT2B28, SPATA1, SKA1, SENP7, MAP9, ZFYVE1, RPS19BP1, PTPRZ1, NCAPG, OR1B1, XPNPEP2, CALM1, ITPR3, SUN2, DNAL4, TRMU, NFXL1, RNF146, CYTH4, SEC63, IL17RD, CDK15, SPATA6L,
MKRN3, TREX2, DPPA3, TMOD3, SUCO, PPT1, CTTNBP2NL, NKTR, OR52E8, MND1, ZC3HC1, IL26, OTOP1, PABPC4, MS4A2, NAALADL2, PLET1, MROH7, ACTN2, OR52R1, EDARADD, F13B, MMP27, LEPROTL1, TNK2,
RETNLB, PTCD3, OR6C65, RBM23, ERO1A, OR10K2, ACOT1, CD1B, MBNL1, OSER1, ARHGAP20, ZBTB38, SERPINC1, TTF1, SLC38A6, TRMT5, RPS6KB1, TUBD1, STK17A, IFNA7, LRIG3, ZNF572, NEGR1, CCDC116, BAALC,
GEN1, CDC14C, MMP13, DEFB107B, LZTFL1, PEX5, KLK12, STMN2, GDPD4, PLA2G2D, OR6K2, ASPG, ZCCHC9, NOTO, SCG3, OR4C45, LMOD3, C4BPA, UGT2B10, SEC22C, DBR1, TRIML2, PACRGL, ZBED8, KRT222,
IL17F, HPGD, CCNG1, VIPR1, HOPX, ALDH1A1, SLC22A9, SPDYE16, RAB12, NUP107, EHBP1, INHBC, MCOLN1, ZPBP2, HDHD5, PDE2A, SLC25A15, LNX1, MIA3, HSD3B1, FYCO1, KHDC3L, UGGT1, MON1A, ROBO3,
TIAM2, FZD1, CRTAP, BPIFB1, PXYLP1, SPIRE2, ZBED11, CCL3L3, ZNG1B, PRKAG3, OPN1SW, OR5AN1, MRPL36, DSPP, IRF1, GLT6D1, KLB, HNRNPCL1, HNRNPCL3, ZNF350, IRAK1BP1, M1AP, SOX5, ZCCHC13, SPHKAP,
PLEKHA8, TMEM109, SERPINA10, HSD17B3, CFAP77, AGA, ITGBL1, MIER3, FAM153A, SEC22B, GUCA1ANB-GUCA1A, SERPINI2, KCTD14, NLGN4X, OR10V1, GAGE12B, DPYSL5, CYP3A5, ADORA3, PKD2L2, EVI2B, CDC26, GIMAP1, ENPP2, ALPK1,
PGAP6, PCDHB6, OR5P3, WFDC9, FRMD7, KLHL41, RBM12B, SPATA31G1, OR2T35, TM2D1, ZNF561, MAN2A2, NFS1, ROMO1, PCGF5, LRATD1, PDLIM4, TOMM40, IFNB1, DCBLD1, NDUFA2, NUP155, SSH2, SLC10A5, CISD2,
ZNF184, ISL2, OR4F29, OR4F21, OR4F16, OR4C16, NEK4, BMP2, PPIAL4C, SIRT7, ATP13A5, NCDN, BPNT1, THG1L, ABHD2, CLINT1, SLC25A21, MAGEB18, ZNF484, RASL10B, TMED7-TICAM2, EPN2, GCLC, TBPL2, PKD1L3,
MAF, CCT4, COMMD1, PDZD2, VIRMA, FHDC1, ATP2B4, CHST4, CDSN, HNRNPCL4, SH3PXD2A, LRGUK, SPATA31D4, SPATA31D3, CDYL, SCN9A, BSCL2, PTPN4, PGLYRP3, CRYBG2, ARHGAP5, PDE4DIP, PRKG1, SPANXA2, CASP12,
RANGRF, PRPS2, SAFB, TNFAIP6, TM4SF4, PSKH2, EXOC1, ASB17, SSTR4, CXCR1, CD180, LCN9, OR8S1, CLEC4C, ZNF892, TAS2R20, ANKRD1, IQGAP1, TMEM41A, HIVEP2, SPANXN4, ABCC12, HVCN1, PROX2, SCAMP3,
BCS1L, CCL7, GDPGP1, AGFG1, KRT26, TEX264, DMBT1, ELOVL3, KLHL38, BPIFA1, SERPINA3, KLK14, MYRFL, SPDL1, IQCF1, OBI1, GALNT3, MRPS16, UBR1, SENP5, GTF2H2C, RPL26L1, H1-7, GPA33, ZNF324,
ZNF549, ATP13A3, MNS1, CAMK1G, LARP7, SSBP1, EPCAM, MPG, GJE1, RAB5A, EFHB, RMND1, FCGBP, LUC7L2, ZFP91, ATL1, HOXA6, HMMR, MYSM1, ABHD17C, MARCHF8, LCA5, GZMA, COL5A2, KRT3,
SPATA31F1, TIPE2, TNFAIP8L2-SCNM1, HOMEZ, WNT2, MMP25, CEP63, CPSF6, ZNF875, SCGN, NUP50, MRO, RSRC1, SNRPG, TMEM209, SALL4, IREB2, DAPL1, TECTB, CNTN2, TRUB1, MAGEB10, MICAL1, BRDT, SPX,
PCDH18, GTF2H1, NLRP2, KRTAP7-1, PARP16, ADH1C, DET1, PRKG2, CD2AP, SYT12, PACRG, TNFRSF10B, FCGR3B, LOC124905743, GSTA3, SYTL5, FUNDC2, ERP27, ZNF883, ZNF143, SERF1A, SERF1B, TP63, CELF2, LACTB,
USP7, SLC45A2, CD276, TMEM125, KRT35, SLC39A14, GYPC, MYCN, RNASE1, EOGT, DUSP5, CCDC43, HTN3, TAS2R39, MYPN, LHX9, XG, PPM1A, RAB14, SPICP3, YPEL4, PKN1, VPS54, HIPK3, RGMB,
RRH, SPATC1, GALNT8, TDRD3, GABRA5, COX7A2, TEKTL1, SLC44A5, SPRR2F, MRPL30, SIK2, TPSB2, ZNF462, STARD6, FOXD4L1, OR10X1, PRR3, INCENP, PCDHGC3, HIGD1C, MZB1, FLACC1, TAF4B, S100A10, DOHH,
IL17RA, PGAP4, PPIP5K2, PMS2, AIMP2, RIPOR2, ATP6AP2, PTPRA, MS4A1, MPC1L, SEC14L3, SPATA31C1, SMOC1, CTSA, LIPM, SLC3A2, RNF32, CPAMD8, DQX1, OR10D3, FOXD4L4, FOXD4L3, ZDHHC22, MARCHF7, ING3,
ZNF396, PYY, GUCY2C, LPIN3, LPA, SLC1A3, TACR2, CCAR1, VAV1, DGCR6L, ALDH5A1, EGFL7, KRTAP10-11, TDRD1, PLA2G4F, TSACC, CDH4, ACMSD, SLC5A12, KRTAP20-3, ANKRD46, OR8B4, MGST1, PAX4, PCDHGB4,
LIG4, ABHD13, OR6C68, DEFB110, OR5AS1, THEM4, GPR83, ARHGEF9, SLC35F4, BBIP1, PEX39, SH2D3C, IGSF1, CLEC1A, CCNI, POU4F1, DRP2, TSHB, SAMD7, GCNT7, CLEC4F, RASSF4, OR1K1, OR10A2, TRIM39-RPP21,
PGAP1, DCP2, BCL2A1, KRTAP6-2, LYZ, MAP1B, ANKRD37, DEFB103A, TPRG1, OR2A2, ABCC6, YTHDC2, OR4Q3, EFCAB5, TERB2, RUNDC3B, DCTN5, GMNC, GMIP, KDM1A, TEX46, IPCEF1, TRIM26, IL12B, STOX1,
OLFML1, ZNF532, SEC16B, TTLL7, MUC19, TRIM54, LRRTM4, NUDT13, PIGC, PRPS1L1, RHEX, NLRP4, HTR1F, P2RY8, ZACN, OTOA, SMIM29, OPRPN, DEFB107A, NRBP1, MAP3K13, SMCP, APEX2, KRTAP21-2, SEL1L,
CFAP126, ADGRF1, DUT-AS1, MOSMO, ARL14, RNF141, WASF2, RASSF9, TMEM233, NPY4R2, TENT5D, NME7, BLZF1, HNRNPA1L3, PCDHGA2, SARS1, FLCN, IL22RA2, LILRA1, NABP1, MELTF, PNN, IZUMO2, ZKSCAN1, JAM3,
NOL12, MFSD11, B3GALNT2, TTR, TMIGD2, B2M, PDIA6, PLGLB1, LGALS12, MAPT, KIR2DL4, TRIM38, LIX1L, LHFPL5, ZNF486, FGF13, IGIP, TNFRSF19, KCNN2, NAP1L2, SLCO1B1, NOL6, HSD17B1, SNX9, AURKAIP1,
TMEM120B, RHOXF1, OR13G1, GCM1, COX7B2, USP50, GIN1, LHX8, PTCD1, ATP5MF, ATP5MF-PTCD1, GTF3C6, ZIM3, AKR1B10, BRD8, KIF20A, LAMA4, TEX51, PDHX, FRMPD2, CEPT1, SSC4D, ZFP64, ZNF891, ZNF10,
SIGLEC15, GOLPH3, PHF14, FNDC4, LETM2, ZNF679, TMEM216, LYG2, PYCARD, ZC3H12B, ZC4H2, SFTPA2, OXA1L, GPR19, OR7E24, TRAT1, KCNK13, CBR3, JAK3, UQCRC1, IFT43, PTRH2, TSG101, OR7A17, SIRPB2,
MCMBP, SEC23IP, PRAMEF8, IFNA10, KLF7, TCN1, LCP2, KLRF1, PNLIPRP3, LGALS7B, IFNA17, AWAT1, CDH17, OR2I1, RAB21, DTD1, PIK3R4, DSG3, MRGPRX1, SMIM10, HOOK3, HMGB4, MTARC2, GUCA1B, NBPF19,
FAT4, SLC18B1, OR8D1, COL17A1, PDZK1, PDCD4, PNLIPRP1, FGL1, MNMIP1, PYDC2, ALG9, ITGA9, OR52P1, LINC02762, METTL6, RPL27A, TRIM66, FBXO43, MAGEB3, SMIM31, SLC7A13, S100A8, LDHA, MARK2, SAMSN1,
EBLN1, TXLNB, VPS25, KIF27, FBXL22, RNF133, TAFA3, SEC24D, PDK2, SENP8, SGK3, CMKLR1, GRAMD1A, PLEKHO1, PCDHB3, RNF212B, IFITM2, EIF5B, OR11L1, FAM90A12, CDH10, ZSCAN5A, RTN4, MRPL15, OR51I1,
TCEAL7, DDX19A, HS6ST2, RBP4, VCF1, KRTAP13-1, MS4A4E, ZNF726, TTBK1, GPR101, NXF2, ZCCHC3, OR1J1, ASB14, POLR2F, PDE8B, ATXN1L, NEUROD6, UQCC6, NKX6-1, NDUFAB1, TIGIT, HSPA6, KCMF1, ZNF169,
SPEF1, C1QTNF2, DPP8, RPS6KC1, CDH24, TOM1, REG3G, NFKBIZ, OR4S2, LCT, RPIA, EIF2AK3, CDY1, DPH6, SCUBE2, TAAR9, MYLK4, ASIC2, LCA5L, SSR4, KDM8, TMPRSS11F, LEAP2, ENPEP, DNTT,
AMY1B, MMP7, GABARAP, KRTAP20-4, GATM, AFG2B, H6PD, BIVM-ERCC5, BIVM, POGLUT2, IFNA5, NAPEPLD, PCDHGB6, TIMM8A, DHRS9, ARTN, METTL1, UCN3, GINM1, KBTBD8, CFAP221, TENM3, SAP30BP, RECQL5, MYZAP,
DIS3L, TMEM222, CHRNA9, SLC51B, MRPS18A, FBXL18, GSTK1, OSBPL8, TRIM55, DEFB129, MX1, TAPBPL, HSPB7, SND1, ECHDC2, SPDYE11, SPDYE12, PRKD1, OR5V1, UBL7, SCAND1, NT5DC1, SLC25A32, ZMIZ2, ZNF66,
POU2AF3, SPINT2, REPIN1, SMIM18, LY6G6F, PTPRF, MRPS30, CFAP70, SNX7, NPEPPS, OR52L1, H2AC25, PIK3CA, TINAG, MAGED2, BCL11A, RWDD2B, EVI5, ZNF559, KLHL10, RHBDL2, STAMBPL1, MS4A10, CENPVL1, DYDC2,
IGF2BP2, IL31, HOMER2, ARRDC3, WDFY2, IFNK, LGSN, DEFB118, SPINK5, HS2ST1, CTTNBP2, OMD, MINAR1, MICA, MAT2B, RERG, EGFL6, PAX7, OLFML2A, FICD, B3GNT2, DTNA, SNRNP35, GPR62, POLH,
XPO5, ATXN3L, CNOT9, RIN3, TYR, KBTBD12, SARNP, ADAM15, ADGRL4, RPF1, ORMDL2, COL3A1, APOC3, CELF5, BTN3A3, SLC25A38, HMHB1, TNFAIP2, GNG2, SNX6, KRTAP5-3, IRAG1, PHOSPHO2, KLHL23, CFAP210,
OTOP3, PRKD2, WDR45, FHL5, IL2, SIX1, STT3A, ADCYAP1, CCL15, TMEM184C, OR4C6, RBMY1F, RBMY1E, CYP4Z1, SLC68A1, CCDC197, FOXRED1, SRPRA, NUP62CL, DNAAF6, GPR150, OPCML, CLYBL, TUFT1, JTB,
GALNT6, HEXA, S1PR1, FBXO6, RSL1D1, CRABP1, NELFE, DHX38, CERS6, QRFPR, TAS2R7, LANCL1, ZFTA, FIS1, YOD1, MSANTD5, KLHL28, PRRT1B, TRA2A, NELL2, TRIM2, KRT76, TCOF1, ATXN7L3B, PJA1,
MICU1, SSX4B, MIS18BP1, KBTBD4, OR4D9, FBXO8, MED27, CCDC181, DCST2, DCST1, LCE3C, PCDHB13, TM6SF2, LETMD1, RAMP2, LIMS3, LHFPL3, LARGE1, MRNIP, CIB4, FAM240A, BEST3, UGT3A1, UVSSA, TUBB,
HDAC8, HMGCS2, VILL, SSX3, CCDC30, ZDHHC19, TMEM205, RAB3D, HTR5A, UBA6, DEFB132, RPGRIP1, GPSM2, CD5L, ATG13, SF3B5, CIP2A, CCL18, GNRH1, NDUFS3, SCD, PEDS1, CCDC91, OR2M3, RAD54B,
RNF128, AASDH, STMN4, ASCL5, SLC13A4, DNAH12, CFLAR, TMEM178A, ZNF404, CDCA4, PROC, AGTR2, FAM170A, OR1D2, ADAMTSL3, PCDHGB1, FEZ2, PCDH17, DEFB108B, AHNAK, AQP9, LIPI, ATP5F1B, NCK2, GHRH,
CNTNAP3B, DNASE2B, GABRA2, TP53RK, TMEM63B, MICB, RNASE10, PEX13, ZNF138, ABCG2, SUN5, STRIT1, E4F1, SLC23A3, IGSF9, CSRNP3, ALDH6A1, NPFFR2, SENP2, ARHGEF28, WSCD2, ACSS3, ZNF674, GTF3C3, TNNC1,
TGFBR3, PLCG1, CNOT4, MAN2C1, MMACHC, TCTN2, TM4SF1, PCDHB5, SLC17A1, GTF2E2, AARS2, LTV1, OR14J1, KRT23, PPP1R9B, COL15A1, PCYT1B, VWC2L, PROS1, PSMC5, RNF2, SCARB2, SLC15A5, OOSP4B, MEIOB,
OOSP1, MUSK, PPID, SMIM9, SPRYD4, EFCAB3, GYPB, MUC20, POPDC3, ZBED5, NRROS, PIGX, RNASE9, DAW1, TMEM61, FGL2, PROK1, DDI2, SCML1, GPR17, UNC5C, COQ7, THRAP3, BCL2L2-PABPN1, HTR2B,
THSD4, BAG3, SEC13, CDK12, DMAC1, AADACL4, MPHOSPH9, TH, RFX5, ADRA1B, RNF7, RPL23A, NWD1, MYADM, WDR20, DHRSX, CNOT6, CALD1, CRACD, SLC35G4, PPP1R3C, SLC5A2, ZC3H11B, TTLL10, CERK,
ARFIP1, GTF2F2, PF4V1, MNDA, RPA4, SAMTOR, DSG4, MS4A3, CR1L, CYP2C18, EDAR, FRRS1, ZNF268, ZNF426, FAM24B, GSTT2B, MRPL13, ZBTB1, THOC3, CTNNA2, PKIG, GOLGA8G, GOLGA6L1, GOLGA6L24, GOLGA6L26

Link: https://ncbi.nlm.nih.gov/gene/83439
